# BIOCARTA_VOBESITY_PATHWAY

Organism: Homo sapiens
Source: MSigDB 2026.2.Hs, BioCarta pathways

Visceral Fat Deposits and the Metabolic Syndrome

Members (8):
ADIPOQ HSD11B1 LPL NR3C1 PPARG RETN RXRA TNF
